Pathway: Interleukin-38 signaling
Species: Rattus norvegicus
Database: Reactome, Enrichment Map gene sets
Identifier: 10186893
Note: members projected from human orthologs

Genes (4):
- Mapk8 (mitogen-activated protein kinase 8)
- Il1f10 (interleukin 1 family member 10)
- Il1rl2 (interleukin 1 receptor-like 2)
- Il1rapl1 (interleukin 1 receptor accessory protein-like 1)
